# CTD-2007L18.5

Organism: Homo sapiens
Source: miEAA, NPInter mature

microRNAs (12):
hsa-miR-326, hsa-miR-542-3p, hsa-miR-760, hsa-miR-330-3p, hsa-miR-3184-3p, hsa-miR-339-5p, hsa-miR-423-5p, hsa-miR-346, hsa-miR-486-3p, hsa-miR-328-3p, hsa-miR-29b-2-5p, hsa-miR-296-3p
